# ionic stress resistance: increased (lithium(1+))

Organism: Saccharomyces cerevisiae S288C
Source: Saccharomyces Genome Database phenotype annotations

Genes whose perturbation gives this phenotype (4):
- PTK2 (protein kinase PTK2): null, classical genetics, lithium chloride (40mM), increased tolerance to lithium ions at concentrations toxic to wt cells PMID:38053573
- SIS2 (phosphopantothenoylcysteine decarboxylase complex subunit SIS2): overexpression, classical genetics, lithium chloride (75-500mM) PMID:16956380
- PTC3 (type 2C protein phosphatase PTC3): overexpression, classical genetics, lithium chloride (150-200mM) PMID:16956380
- QDR2 (cation transporter): overexpression, classical genetics, lithium chloride (0.2M), same phenotype is observed in the W303 background PMID:23106982

Parent terms: is a ionic stress resistance: increased
